Organism: Homo sapiens
Source: Harmonizome dataset GO Biological Process Annotations 2025
Set type: biological process
Association: gene-biological process associations from curated gene annotations
Measurement: association by literature curation

Genes (15):
CHI3L1, CITED1, CRIPTO3, FCAR, FOXA2, NFKB1, PHB1, PID1, PTGIS, PTPRT, RELA, SBNO2, SELPLG, ST3GAL6, STAT4

Gene set: response to interleukin-6
Any process that results in a change in state or activity of a cell or an organism (in terms of movement, secretion, enzyme production, gene expression, etc.) as a result of an interleukin-6 stimulus. (Gene Ontology, GO_0070741)
Link: http://amigo.geneontology.org/amigo/term/GO:0070741
